Organism: Homo sapiens
Source: Rat Genome Database disease ontology annotations
Evidence codes: IAGP association of genotype and phenotype; IEP expression pattern

Genes annotated directly (12):
- AIRE (autoimmune regulator): IAGP from ClinVar PMID:25741868
- EREG (epiregulin): IEP PMID:24256036
- HGF (hepatocyte growth factor): IEP PMID:15267172
- IL1A (interleukin 1 alpha): IEP PMID:1384343
- IL1B (interleukin 1 beta): IEP PMID:1384343; IEP PMID:8725537
- MMP2 (matrix metallopeptidase 2): IEP PMID:19484988
- MMP9 (matrix metallopeptidase 9): IEP PMID:19484988
- STAT4 (signal transducer and activator of transcription 4): IEP PMID:24321752
- TLR2 (toll like receptor 2): IEP PMID:22883581
- TLR4 (toll like receptor 4): IEP PMID:22883581
- TRPV4 (transient receptor potential cation channel subfamily V member 4): IAGP from ClinVar PMID:15152081
- VEGFA (vascular endothelial growth factor A): IEP PMID:15267172

Further genes annotated to more specific terms (13):
CDKN1A FGF2 HIF1A ICAM1 IL1R1 IL2 IL6 MMP1 MYC NOTCH1 RELA TNF TP53

Disease: cholesteatoma
A keratosis that is characterized by keratinizing squamous epithelium located in middle ear and/or mastoid, subepithelial connective tissue and by the progressive accumulation of keratin debris with or without surrounding inflammatory reaction.
Identifier: DOID:869
Synonyms: cholesteatomas
Parent terms: is a keratosis
Child terms with annotated genes: cholesteatoma of middle ear (19); Congenital Cholesteatoma (1)
